Compounds and their targets, DGIdb
Organism: Homo sapiens

FORMETOREX: TAAR1 (DTC)
PHENACYLAMINE HYDROCHLORIDE: TAAR1 (DTC)
2-BENZYLIDENEHYDRAZINECARBOXIMIDAMIDE: TAAR1 (DTC)
S-(2-CHLOROBENZYL)ISOTHIOUREA HCL: TAAR1 (DTC)
SJ000290256: TAAR1 (DTC); EHMT2 (DTC)
ANTAZOLINE HYDROCHLORIDE: TAAR1 (DTC); GMNN (DTC)
TCMDC-123749: TAAR1 (DTC); HSPA5 (DTC); GLP1R (DTC)
RG-7351: TAAR1 (TTD)
SPD-465: TAAR1 (TTD)
NT0202: TAAR1 (TTD)
D-amphetamine transdermal: TAAR1 (TTD)
ULOTARONT: TAAR1 (agonist; ChEMBL, GuideToPharmacology); HTR1A (agonist; ChEMBL, GuideToPharmacology)
RO5166017: TAAR1 (agonist; GuideToPharmacology)
[3H]TYRAMINE: TAAR1 (agonist; GuideToPharmacology)
LEVAMFETAMINE: TAAR1 (agonist; GuideToPharmacology)
2-PHENYL-PROPYLAMINE: TAAR1 (agonist; GuideToPharmacology)
RALMITARONT: TAAR1 (agonist; GuideToPharmacology)
β-PHENYLETHYLAMINE: TAAR1 (agonist; GuideToPharmacology)
OCTOPAMINE: TAAR1 (agonist; GuideToPharmacology); HTR3A (DTC)
EPPTB: TAAR1 (inhibitor; GuideToPharmacology)
NIZATIDINE: TAC1 (NCI); HRH2 (inhibitor; ChEMBL, TEND, TTD, TdgClinicalTrial)
GINGER ALLERGENIC EXTRACT: TAC1 (NCI); PTGS1 (NCI)
RO-4858154: TACR1 (DTC)
RO-4908594: TACR1 (DTC)
RO-4746092: TACR1 (DTC)
RO-4896062: TACR1 (DTC)
RO-4603325: TACR1 (DTC); TACR3 (DTC)
RO-4583298: TACR1 (DTC); TACR3 (DTC)
SCH-900978: TACR1 (TTD)
LY-2590443: TACR1 (TTD)
CP-122721: TACR1 (TTD)
DAPITANT: TACR1 (TTD)
TKA-731: TACR1 (TTD)
CJ-12255: TACR1 (TTD)
GW 597599: TACR1 (TTD)
NKP 608: TACR1 (TTD)
VOFOPITANT HYDROCHLORIDE: TACR1 (TTD)
FR139317: TACR1 (TTD); EDNRA (inhibitor; GuideToPharmacology, TTD)
AV608: TACR1 (TdgClinicalTrial)
HOMSPERA: TACR1 (TdgClinicalTrial)
